# pre-cartilage condensation

Organism: Mus musculus
Source: Alliance of Genome Resources curated wild-type expression
Aspect: anatomical structure
Further genes annotated only to more specific terms: 318

Genes expressed here (33):
- Ctf1 (cardiotrophin 1): (TS19, immunohistochemistry) PMID:8625793
- Hoxa2 (homeobox A2): (TS18, immunohistochemistry) PMID:30268353
- Plxna3 (plexin A3): (TS22, RNA in situ) PMID:15661641
- Adamts7 (ADAM metallopeptidase with thrombospondin type 1 motif 7): (TS21, immunohistochemistry) PMID:19487464
- Tgfbr1 (transforming growth factor, beta receptor I): (TS20, immunohistochemistry) PMID:9879710; (TS19, immunohistochemistry) PMID:9879710
- Plxnc1 (plexin C1): (TS22, RNA in situ) PMID:15661641
- Sorcs2 (sortilin-related VPS10 domain containing receptor 2): (TS19, RNA in situ) PMID:11165493
- Tspyl2 (TSPY-like 2): (TS19, immunohistochemistry) PMID:12619135; (TS20, immunohistochemistry) PMID:12619135
- Boc (BOC cell adhesion associated, oncogene regulated): (TS21, RNA in situ) PMID:11891987
- Stra6 (stimulated by retinoic acid gene 6): (TS19, RNA in situ) PMID:9203140
- Pou3f4 (POU domain, class 3, transcription factor 4): (TS15, RNA in situ) PMID:25178196; (TS17, RNA in situ) PMID:25178196
- Tgfbr2 (transforming growth factor, beta receptor II): (TS20, immunohistochemistry) PMID:9879710
- Rarg (retinoic acid receptor, gamma): (TS19, RNA in situ) PMID:10842077; (TS20, RNA in situ) PMID:1966045; 1 more
- Cxcr2 (C-X-C motif chemokine receptor 2): (TS19, immunohistochemistry) PMID:11444905
- Extl1 (exostosin-like glycosyltransferase 1): (TS21, RNA in situ) PMID:10878610
- Chrdl1 (chordin-like 1): (TS19, RNA in situ) PMID:11401399
- Eya1 (EYA transcriptional coactivator and phosphatase 1): (TS17, RNA in situ) PMID:9817915; (TS25, RNA in situ) PMID:9817915; 1 more
- Ihh (Indian hedgehog): (TS19, RNA in situ) PMID:7589793
- Smad5 (SMAD family member 5): (TS20, RNA in situ) PMID:9076683
- Hsp90aa1 (heat shock protein 90, alpha (cytosolic), class A member 1): (TS20, immunohistochemistry) PMID:12136260; (TS21, immunohistochemistry) PMID:12136260
- Krit1 (KRIT1, ankyrin repeat containing): (TS20, RNA in situ) PMID:12204286
- Bmpr1b (bone morphogenetic protein receptor, type 1B): (TS20, RNA in situ) PMID:7750489
- Plxnb2 (plexin B2): (TS22, RNA in situ) PMID:15661641
- Ccn4 (cellular communication network factor 4): (TS17, RNA in situ) PMID:15331410
- Gata6 (GATA binding protein 6): (TS20, immunohistochemistry) PMID:14516673
- Ext1 (exostosin glycosyltransferase 1): (TS21, RNA in situ) PMID:10878610
- Mllt3 (myeloid/lymphoid or mixed-lineage leukemia; translocated to, 3): (TS17, knock-in reporter) PMID:12242306; (TS19, knock-in reporter) PMID:12242306
- Ofcc1 (orofacial cleft 1 candidate 1): (TS22, RNA in situ) PMID:19766735
- Dipk2a (divergent protein kinase domain 2A): (TS20, RNA in situ) PMID:18651652
- Comp (cartilage oligomeric matrix protein): (TS24, immunohistochemistry) PMID:11052496; (TS21, immunohistochemistry) PMID:11052496
- Elk3 (ETS transcription factor ELK3): (TS22, RNA in situ) PMID:11287193
- Ext2 (exostosin glycosyltransferase 2): (TS21, RNA in situ) PMID:10878610
- Cmklr1 (chemerin chemokine-like receptor 1): (TS19, RNA in situ) PMID:9144535

Identifier: EMAPA:32736
Parent terms: part of embryo mesenchyme
Child terms with annotated genes: Meckel's cartilage pre-cartilage condensation (8); arytenoid swelling pre-cartilage condensation (3); vertebral pre-cartilage condensation (111); limb pre-cartilage condensation (171); chondrocranium pre-cartilage condensation (23); ossicle pre-cartilage condensation (15); pectoral-thoracic pre-cartilage condensation (129); pelvic girdle pre-cartilage condensation (4)
